peritoneum cancer
Homo sapiens, Rat Genome Database disease ontology annotations

An organ system cancer that is located in the peritoneum.

Identifier: DOID:1725
Synonyms: cancer of peritoneum
Parent terms: is a organ system cancer; is a Peritoneal Neoplasms
Child terms with annotated genes: peritoneal mesothelioma (4); peritoneal carcinoma (2)
Evidence codes: IEP expression pattern; ISO sequence orthology

Genes annotated directly (3):
- CEBPB (CCAAT enhancer binding protein beta): severity, ISO PMID:26514342
- GP1BA (glycoprotein Ib platelet subunit alpha): sexual dimorphism, IEP PMID:32724431
- PRG2 (proteoglycan 2, pro eosinophil major basic protein): severity, IEP PMID:28439450

Further genes annotated to more specific terms (6):
- LATS2 (large tumor suppressor kinase 2)
- MLH1 (mutL homolog 1)
- MECOM (MDS1 and EVI1 complex locus)
- TRAF7 (TNF receptor associated factor 7)
- BAP1 (BRCA1 associated deubiquitinase 1)
- LATS1 (large tumor suppressor kinase 1)
